# TG(16:0/20:4(8Z,11Z,14Z,17Z)/22:1(13Z))

Organism: Homo sapiens
Source: Harmonizome dataset HMDB Metabolites of Enzymes
Set type: metabolite
Association: protein-metabolite associations by manual literature curation
Measurement: association by literature curation

Genes (34):
APOC3, CD36, LIPF, PLB1, DGAT1, CPT1B, MOGAT1, APOA5, LIPE, LPL, DGAT2, MOGAT2, APOE, MOGAT3, PNLIPRP1, CETP, PNLIPRP2, LIPA, P4HB, PNPLA4, CPT2, CES1, SLC27A1, CPT1A, PNPLA3,
CEL, LIPC, PNLIP, MGLL, APOA1, LIPG, APOA4, APOB, MTTP

Link: http://www.hmdb.ca/metabolites/HMDB44540
